# PIFITHRIN-ALPHA

Organism: Homo sapiens
Source: DGIdb

Targets (5):
- TP53 (tumor protein p53): DTC
- SMN2 (survival of motor neuron 2, centromeric): DTC
- ATAD5 (ATPase family AAA domain containing 5): DTC
- SMN1 (survival of motor neuron 1, telomeric): DTC
- CYP3A4 (cytochrome P450 family 3 subfamily A member 4): DTC
